Transcription factor: TERB1 (telomere repeat binding bouquet formation protein 1)
Species: Homo sapiens
Database: ChEA3 tissue library, innate immunity
Content: genes co-expressed with the factor in samples of this tissue

Co-expressed genes (300):
AC012454.4, ABHD1, KLC3, MRPS17P1, MS4A10, ZNF716, RPS6P20, SYNE4, CORIN, CTCFL, RSPH10B, RSPH10B2, AGXT, AC016712.1, PPP1R13L, RP11-551L14.4, TMEM40, RP11-566K19.12, CYP2B6, TERB2, ASPA, LRRC74B, PDE6A, CHRNB4, C2orf81,
ADGRD2, STMND1, MIA2, RP11-15G8.1, AP006285.1, AP006285.2, SACK1F, TMEM210, ERVMER34-1, RAD9B, DCDC1, RP11-382D8.5, CTSLP2, SLCO1A2, BNIP3P28, LRRC2, CTD-2206N4.4, CYP27C1, FTLP6, CCDC198, RPS20P22, LRRD1, ASZ1, ZNF483, YWHAQP5,
ZNF969P, SPATA6L, SIM2, USHBP1, LYPD5, TAMM41, LPAL2, AC009967.3, TSPAN10, RNF222, SYT12, CIMIP5, SLC14A2, ATP1A4, RP11-313J2.1, RBFOX3, LMNTD1, EFCAB5, MAP3K15, STPG1, DNAJC22, SULT2A1, SLC30A2, RP3-499B10.3, EFCAB3,
HMGB1P39, RP5-1000K24.2, TRPV3, RDH16, KIR3DX1, C1orf167, AC019109.1, MEIOC, CYP1A2, PNLIPP1, FLJ42102, ANKS4B, NCMAP, RP11-34P1.1, RPSAP36, CHMP1B2P, AL354828.2, C4BPB, C6orf132, PROM2, EML6, RPL21P122, CTD-2026D20.3, ZNF208, RP11-270M14.1,
ANKRD62, FABP2, FRMPD3, ENPP6, PTCHD1, BTNL9, KCNK3, BTBD7P1, PDE11A, CCL16, RP3-449O17.1, HYKK, GCNT3, RP11-217O12.1, ZNF493, FYB2, GP2, DAND5, ZNF665, IGHVII-23-1, RANBP17, COL9A1, NUGGC, PAEP, CRX,
HTR1D, FOXI3, POU5F1B, PLPP2, SMIM31, MTRNR2L13, AC026248.1, RP11-44F14.1, SLC36A2, RP11-386I23.1, RASSF6, AC008686.1, DNAH9, ZNF662, CELA2A, RP11-310N16.1, CTD-2554C21.2, RP11-483G21.3, PLIN5, AC005086.1, SLC26A8, ATP5MGL, TLR10, CCDC158, DMC1,
SERPINA10, CH17-472G23.2, LRAT, CELA3B, MIXL1, MYCBPAP, SCNN1A, EFCAB6, RP11-331G2.6, RP11-1348G14.1, GDA, ELAPOR1, TRIM73, CCDC38, KIF6, ACOXL, HSD17B2, AC005281.1, ZNF793, CCDC171, FSD2, NOX4, LDHAL6CP, CREG2, EYS,
IQANK1, TCF23, MYPN, TPD52L1, RP11-365F18.3, ZYG11A, RP11-124D2.7, SMAGP, UNGP1, LRRTM4, ZNF429, RHD, EFCAB12, CTC-281F24.3, CATSPER2P1, ADRA1A, MOBP, IGFL4, TBXA2R, OR7D2, ELOCP33, ZNF7, POLN, IZUMO1, PKD1L2,
FHDC1, RHBG, OR1AB1P, DENND2C, SHC1P2, PYGM, PARGP1, PCDHGA6, ZNF599, PLA2G2C, ZNF19, MTND4P30, CCDC192, OLA1P3, CDH12, C12orf60, GADL1, RPL18AP15, DDX50P1, ZRANB3, PCDHB11, TMEM239, RD3, GVQW1, TPTE2P2,
GTF2IRD2, PRR19, PRKN, CH17-60O17.11, IGHVII-44-2D, HTR3B, LPIN3, CTD-2547L16.3, RP11-44M6.3, C8orf34, BICDL2, PPP5D1P, DYDC1, RP11-617J18.1, APOBEC3D, ADH4, ASB18, C6orf141, RP11-804M7.1, PRSS27, C2CD4A, TPRXL, RP11-307A17.2, FAR2P1, PLEKHS1,
BCO2, TMPRSS2, ZCWPW2, AFMID, CCDC150, MANSC1, SLC1A6, ZNF383, HRG, CPB1, RP11-44D5.1, TNFRSF13C, ZNF396, RP1L1, RP11-646I6.3, TMC7, CYP4F8, FMO3, ZNF157, FAM106A, NOS1, ZNF724, RP11-586D19.1, POU5F2, IZUMO2,
TSEN2, ZNF257, PLXDC1, XKR5, KBTBD12, CATSPERG, RP11-2I17.1, C16orf95, AC110926.4, GUSBP2, ZNF430, PCDHA9, NUP88, BHMT2, CYB5R5, GRAMD1C, AC007326.1, TMEM213, FER1L5, MORN3, SIPA1L3, ACSL6, ICA1L, SPATA4, CTB-167G5.6
